Organism: Homo sapiens
Source: Enrichr library Rummagene signatures
Set type: gene sets mined from supplementary tables of open-access papers
Resource: https://rummagene.com/

Labelled down (63):
SLC35G1 UBQLN1 CPD MAGI1 GNAQ PARP6 NREP KIF21B MMD SYT11 LANCL2 TRAPPC6B UBE2Z DUSP3 SGIP1 RRAGB ATP5F1B MTPN RPL7L1 OXCT1 SST PNOC SNCA OLFM1 AZIN1
CAMK4 MYO16 SVOP TSPAN5 GPR26 GRIN2B GRM3 PPP2R2C KIF3B DCTPP1 SLC60A1 NETO2 B4GALT2 NAV2 RAP1GDS1 AP2B1 DLG2 PLPPR4 TTL XKR4 CAMSAP1 ZNF518B PGM2L1 NEGR1 ATRN
SMAP1 PAFAH1B1 MMADHC SYT9 EPB41L1 RAB6B WSB2 MARCHF4 SLC71A1 DOK6 LANCL1 BTBD1 MAPK8

Gene list: PMC8675870-Table 2.XLS-S2 2 Aging OL4 DOWN 64-Supplementary Table 2 2 List Of 64 Genes Are Consistently Down-Regulated At Least 4 Aging Gene Lists
Study: PMC8675870
